# Lung_Olaussen09_174genes

Organism: Homo sapiens
Source: GeneSigDB
Tissue: Lung
Study organism: Human
Platform: Agilent_HumanGenome
Source paper: PMID 19749798, TableS21

Supplementary Table S2 List of the 174 genes that are specifically modified by the pazopanib/lapatinib combination in A549 cells Mean foldchange values from 2 independent replicates are shown.

Genes (115):
TRMT11, GORASP2, MSC, AIDA, OCRL, CPNE8, PSMD5, SLC9A6, FRMD6, GJA1, ZNF146, CDADC1, GNA13, EGFR, RND2, SLC25A21, WDR82, SERINC2, TMEM123, TP53, PPP1CB, MET, RAB5A, VPS13B, APPBP2,
IL1A, MIA2, PHLDA1, NDUFAF4, PLAA, CDH4, PDLIM5, PRDM1, DDX60L, MMS22L, CAV2, RRN3, CTAGE4, AC027125.1, SLC16A6, HSD17B12, SERP1, TWF1, GPHRB, MAP4K5, RHOT1, CTAGE8, CDKL5, PTCH1, EGR1,
ATRX, SLC6A15, B4GALNT4, IFNAR2, UPP1, AC109322.3, ZCCHC2, BZW1, CHMP3, ZC3H13, CITED4, CTAGE1, PLEKHA3, PRR3, FARP2, ZNF19, H1-5, MED12, USP10, AP1AR, NDFIP2, TADA2A, PCYOX1, ZNF507, ROCK1,
CFLAR, ATF2, TAF9B, ADAM9, ASAH2, MTMR6, MON2, YES1, CHGB, ZDHHC13, MSI2, NCOA7, TRIM23, VCPIP1, LMAN1, CEP68, TMED2, JAK1, LMNB1, PTGES3, PTPN4, GMCL1, DENND5B, SAFB, SFXN4,
ANKHD1-EIF4EBP3, BMI1, SLFNL1, PPP1R2, BRICD5, SLC37A3, PIF1, TTC7B, CLDN12, CTNND1, BBOF1, CAPRIN1, PML, MPHOSPH8, APBB3
